Organism: Homo sapiens
Source: ChEA3 tissue library, endocrine glands
Content: genes co-expressed with the factor in samples of this tissue

Co-expressed genes (300):
MDN1, AC008072.1, SMG1P3, ZNF460, ALMS1, DYNAP, ERVW-1, KMT2A, SMG1P5, KMT2C, BIRC6, SMG1P1, CFAP69, OMG, POTEC, LCLAT1, SMG1, SCAF8, REST, KIAA1328, RANBP2, ZKSCAN8, RPAP2, B4GALNT2, FAM228B,
TOGARAM1, NBPF14, RP11-274B21.1, ZNF782, MAP3K4, BRWD3, ZNF644, CHD9, NOTCH2NLA, KRT18P57, ELF2, PEAK1, SETX, AC092881.1, AP002962.1, TAS2R30, FER, TMPPE, MON2, RNF169, ZNF451, REL, HERC1, TYRO3P, ATXN7,
FHIP1A, NBPF19, TRRAP, DMXL1, KANSL1, RBM33, RIF1, FAM241A, TET2, NOPCHAP1, BAZ2B, N4BP2, ZNF808, ATXN1, KRT18P31, ANKRD20A19P, FNDC3B, CEP350, TMEM14EP, AP000769.1, REV3L, PRELID1P3, KLHL11, SFT2D2, ULK4,
POLR3DP1, MIPOL1, DDHD1, AC002400.1, RP11-665C16.1, RELL1, ZNF721, AKR1B15, ZNF471, BPTF, RP11-1264N5.1, NIPBL, BDP1, DENND4C, APOL4, SMAD2, TUT7, USP34, LYST, SON, ZNF12, FRK, UBN2, RP11-124L9.2, SMCHD1,
VPS13D, ANKRD36C, KDM4C, RIC1, PHB1P12, RBM15, USP24, VPS13B, FRYL, ASTN2, CEP192, ZNF124, RPL17P17, HECTD1, PCM1, TFPI, ANKRD17, CEP295, PPP6R3, NBPF9, ERCC6, ZBED6, HTR1DP1, NOTCH2, SLC25A39P1,
USP9X, RP11-420A21.1, DYRK1A, RP5-1021I20.4, CWF19L2, TUT4, UBE3A, GOLGA4, DDX18P5, ARHGAP5, KDM6A, HIVEP2, RPL7P49, ATP8A2P2, SPAG9, RALGAPA1, ZNF17, TULP4, TIGD1, DYNC1H1, WDFY3, SHPRH, RP11-164H5.1, INO80D, FCF1P5,
ATAD2B, NUP98, PBRM1, RP11-631M6.3, RASEF, LTN1, INTU, ZNF91, ERBIN, BLOC1S6, RP11-749H20.3, CHD8, RP11-508N12.3, RP11-160A9.3, FSIP2, N4BP2L2, TET1, ZBTB1, CPLANE1, STAG3, ANKHD1, RP11-106E7.1, HECTD4, NF1, TLK2,
NBPF10, AL136097.1, CCDC169, BRWD1, ZNF805, FAT4, RABGAP1, ZNF236, RIMBP3, RP11-474L11.5, ZNF480, UTRN, UBE4A, USP37, INO80, EXOC8, GREB1L, RP11-16E23.4, ARID1B, RGPD8, TAS2R13, AF131215.1, ODF2L, JMJD1C, FBXW7,
ADGB, PPP1R12A, CAP2P1, DIS3, CHD2, SLC68A2P, KIAA0825, FASTKD2, ASH1L, ZNF136, QSER1, RP11-63K6.1, FBXO15, MYCBP2, RP11-536C10.3, NFAT5, SLC22A25, VPS13A, AC073410.1, ANKRD36B, VPS13C, RP11-17E4.1, ZNF37A, YES1P1, RP5-1041C10.3,
AKAP9, SYNE2, FNDC3A, ADAMTSL3, NEDD4, CHD6, BRAF, RP11-812I20.2, MKLN1, ATP9B, DOCK11, KYNU, CFLAR, DNAH6, PLCG2, TSGA10, TRAPPC3L, CAPN7, SDHAP2, CTC-250P20.1, VPS8, NCOA2, ZNF772, MED13L, NBAS,
CTD-2339M3.1, CTD-2522E6.4, GCNT7, UBE2CP1, IQGAP1, BLTP1, NRBF2P5, HTN1, METTL21AP1, AC005042.2, TRAPPC10, DOP1A, RP11-792A8.1, YBX1P3, CCDC7, RABGAP1L, UGGT2, RP11-75A9.3, TAS2R46, NR3C1, SLC2A3P2, ZNF655, CRYBG3, CDK13, STON2,
ACTG1P3, KPNA5, SP4, ZNF621, RP11-188C12.2, CCDC144A, RP5-979D14.1, H1-4, TVP23CP1, CCNJP2, ZNF148, RP11-767N6.2, CCDC122, TNRC6A, BNIP3P42, STK33, TMEM45A, LNPEP, NCOR1, CDKAL1, USP32, RAPGEF6, AC024560.3, RP11-311B14.1, CENPC

Transcription factor: ZNF407 (zinc finger protein 407)
